Polyhydramnios-megalencephaly-symptomatic epilepsy syndrome ORPHA:500533
Homo sapiens, Enrichr library Orphanet Augmented 2021

Set type: genes associated with a disease
Resource: http://www.orphadata.org/

Genes (101):
- AC093838
- ADAR (adenosine deaminase RNA specific)
- AGAP2 (ArfGAP with GTPase domain, ankyrin repeat and PH domain 2)
- AGER (advanced glycosylation end-product specific receptor)
- ANAPC2 (anaphase promoting complex subunit 2)
- ANKRD13D (ankyrin repeat domain 13D)
- AP000347
- APBB3 (amyloid beta precursor protein binding family B member 3)
- ARHGAP4 (Rho GTPase activating protein 4)
- ARHGEF1 (Rho guanine nucleotide exchange factor 1)
- ARRB2 (arrestin beta 2)
- ATF6B (activating transcription factor 6 beta)
- ATG16L2 (autophagy related 16 like 2)
- CARMIL2 (capping protein regulator and myosin 1 linker 2)
- CDK5RAP3 (CDK5 regulatory subunit associated protein 3)
- CHKB (choline kinase beta)
- CLK2 (CDC like kinase 2)
- CNPY3 (canopy FGF signaling regulator 3)
- CORO1A (coronin 1A)
- CORO7 (coronin 7)
- CPT1B (carnitine palmitoyltransferase 1B)
- CRTC2 (CREB regulated transcription coactivator 2)
- CSK (C-terminal Src kinase)
- CUL9 (cullin 9)
- CYBC1 (cytochrome b-245 chaperone 1)
- DCAF15 (DDB1 and CUL4 associated factor 15)
- DENND4B (DENN domain containing 4B)
- ELMO2 (engulfment and cell motility 2)
- EVL (Enah/Vasp-like)
- FAM193B (family with sequence similarity 193 member B)
- FCHO1 (FCH and mu domain containing endocytic adaptor 1)
- FLOT2 (flotillin 2)
- FUT7 (fucosyltransferase 7)
- GGA3 (golgi associated, gamma adaptin ear containing, ARF binding protein 3)
- GMIP (GEM interacting protein)
- GRB2 (growth factor receptor bound protein 2)
- GRK2 (G protein-coupled receptor kinase 2)
- HEXD (hexosaminidase D)
- KCNAB2 (potassium voltage-gated channel subfamily A regulatory beta subunit 2)
- KCTD13 (potassium channel tetramerization domain containing 13)
- KLHL22 (kelch like family member 22)
- LDB1 (LIM domain binding 1)
- LENG8 (leukocyte receptor cluster member 8)
- LIMD2 (LIM domain containing 2)
- LINGO3 (leucine rich repeat and Ig domain containing 3)
- LRCH4 (leucine rich repeats and calponin homology domain containing 4)
- MADD (MAP kinase activating death domain)
- MAP3K3 (mitogen-activated protein kinase kinase kinase 3)
- MAPK8IP3 (mitogen-activated protein kinase 8 interacting protein 3)
- MED12 (mediator complex subunit 12)
- MICAL1 (microtubule associated monooxygenase, calponin and LIM domain containing 1)
- MMP25 (matrix metallopeptidase 25)
- MOB3A (MOB kinase activator 3A)
- MRTFA (myocardin related transcription factor A)
- NDOR1 (NADPH dependent diflavin oxidoreductase 1)
- NDST2 (N-deacetylase and N-sulfotransferase 2)
- NPIPB11 (nuclear pore complex interacting protein family member B11)
- NXF1 (nuclear RNA export factor 1)
- OPRL1 (opioid related nociceptin receptor 1)
- OSBPL7 (oxysterol binding protein like 7)
- PCYOX1L (prenylcysteine oxidase 1 like)
- PGS1 (phosphatidylglycerophosphate synthase 1)
- PHF21A (PHD finger protein 21A)
- PLA2G6 (phospholipase A2 group VI)
- POU5F1P3 (POU class 5 homeobox 1 pseudogene 3)
- PPM1M (protein phosphatase, Mg2+/Mn2+ dependent 1M)
- PPP1R9B (protein phosphatase 1 regulatory subunit 9B)
- PROCA1 (protein interacting with cyclin A1)
- PRR14 (proline rich 14)
- REC8 (REC8 meiotic cohesin complex component)
- RGL4 (ral guanine nucleotide dissociation stimulator like 4)
- RNF166 (ring finger protein 166)
- RNF31 (ring finger protein 31)
- SAP25 (Sin3A associated protein 25)
- SEC31B (SEC31 homolog B, COPII component)
- SH2D3C (SH2 domain containing 3C)
- SMAP2 (small ArfGAP2)
- STRADA (STE20 related adaptor alpha)
- TAFAZZIN (tafazzin, phospholipid-lysophospholipid transacylase)
- TEPSIN (TEPSIN adaptor related protein complex 4 accessory protein)
- TLR9 (toll like receptor 9)
- TMEM175 (transmembrane protein 175)
- TMEM86B (transmembrane protein 86B)
- TOP3B (DNA topoisomerase III beta)
- TRAPPC14 (trafficking protein particle complex subunit 14)
- TRIM62 (tripartite motif containing 62)
- TYK2 (tyrosine kinase 2)
- USF1 (upstream transcription factor 1)
- USP20 (ubiquitin specific peptidase 20)
- USP21 (ubiquitin specific peptidase 21)
- VAMP1 (vesicle associated membrane protein 1)
- VPS39 (VPS39 subunit of HOPS complex)
- WAS (WASP actin nucleation promoting factor)
- WASH2P (WASP family homolog 2, pseudogene)
- XAB2 (XPA binding protein 2)
- XPO6 (exportin 6)
- YJU2B (YJU2 splicing factor homolog B)
- ZBTB48 (zinc finger and BTB domain containing 48)
- ZNF692 (zinc finger protein 692)
- ZNF767P (zinc finger family member 767, pseudogene)
- ZNF862 (zinc finger protein 862)
